Gene list: abnormal auditory summating potential
Species: Mus musculus (genes given as human orthologs)
Database: Harmonizome dataset MPO Gene-Phenotype Associations
Description: any anomaly in the dc shift in the waveform sustained for the duration of a toneburst stimulus that represents the depolarization of sensory hair cells in the cochlea; positive summating potentials (SPs) reflect activity of basal turn hair cells while negative SPs are derived from hair cell activity in the apical turn; negative SPs tend to be obtained at low frequencies and low intensities of stimulus, while positive SPs are recorded in response to high frequencies and high intensities (Mammalian Phenotype Ontology, MP_0006388)
Link: http://www.informatics.jax.org/searches/Phat.cgi?id=MP:0006388
Set type: phenotype
Association: gene-phenotype associations from phenotyping studies of knockout mice
Measurement: association by various assays depending on phenotype

Genes (2):
EPS8L2, MYO7A
